Disease: Autoimmune cholangitis
Species: Homo sapiens
Database: DisGeNET, all sources
UMLS: C4075851
Class: Disease or Syndrome

Score below 0.1, mostly text-mined (13):
DLAT, ATN1, IFNG, IL1B, IL10, IL17A, LGALS3, TGFBR2, TLR2, KLRG1, NLRP3, MIR21, CCR2
